Gene list: platelet dense tubular network membrane
Species: Homo sapiens
Database: Harmonizome dataset GO Cellular Component Annotations
Description: The lipid bilayer surrounding the platelet dense tubular network. (Gene Ontology, GO_0031095)
Link: http://amigo.geneontology.org/amigo/term/GO:0031095
Set type: cellular component
Association: gene-cellular component associations from curated gene annotations
Measurement: association by literature curation

Genes (9):
ITPR2, ATP2A1, IRAG1, ATP2A2, EHD1, ATP2A3, ITPR3, DMTN, ITPR1
